Organism: Homo sapiens
Source: Harmonizome dataset InterPro Predicted Protein Domain Annotations
Set type: protein domain
Association: protein-protein domain associations by sequence similarity to domain signatures
Measurement: association by computational motif search

Genes (18):
PCCA, MCCC1, PC, SYN1, RIMKLA, ACACB, ACLY, CPS1, SYN2, CARNS1, PAICS, CAD, GART, SUCLG2, SUCLA2, RIMKLB, SYN3, ACACA

Gene list: ATP-grasp fold, subdomain 2
Link: https://www.ebi.ac.uk/interpro/entry/IPR013816
